convergent extension involved in neural plate elongation
Mus musculus, Gene Ontology annotations

The process of directed cell movement in the neural plate resulting in tissue elongation via intercalation of adjacent cells in an epithelial sheet at the midline, leading to narrowing and lengthening of the neural plate.

Identifier: GO:0022007
Parent terms: is a convergent extension involved in gastrulation; is a convergent extension involved in organogenesis; part of neural plate elongation
Aspect: biological process
Evidence codes: IGI genetic interaction; IMP mutant phenotype

Genes annotated directly (4):
- Dvl1 (dishevelled segment polarity protein 1): acts upstream of or within, IGI with Dvl2 PMID:16571627
- Vangl2 (VANGL planar cell polarity 2): acts upstream of or within, IGI with Dvl2 PMID:16571627; IMP PMID:16571627; IMP PMID:17229766
- Zfp568 (zinc finger protein 568): acts upstream of or within, IMP PMID:18701545
- Dvl2 (dishevelled segment polarity protein 2): acts upstream of or within, IGI with Vangl2 PMID:16571627; IGI with Dvl1 PMID:16571627; IMP PMID:16571627
